# Aflatoxin B1 metabolism(Homo sapiens)

Organism: Homo sapiens
Source: Harmonizome dataset WikiPathways Pathways 2014
Set type: pathway

Genes (8):
- GSTM1 (glutathione S-transferase mu 1)
- CYP3A4 (cytochrome P450 family 3 subfamily A member 4)
- GSTT1 (glutathione S-transferase theta 1)
- AKR7A2 (aldo-keto reductase family 7 member A2)
- CYP2A13 (cytochrome P450 family 2 subfamily A member 13)
- AKR7A3 (aldo-keto reductase family 7 member A3)
- CYP1A2 (cytochrome P450 family 1 subfamily A member 2)
- EPHX1 (epoxide hydrolase 1)

Link: http://www.wikipathways.org/instance/WP699_r70509
